Gene list: MP:0009506 abnormal mammary gland alveolus morphology
Species: Mus musculus
Database: Enrichr library MGI Mammalian Phenotype 2017
Set type: genes associated with a phenotype

Genes (16):
Erbb3 Igfbp7 Afap1 Lbh Dgat1 Csf1 Lif Ptprf Bhlha15 Skil Chuk Foxb1 Gpat4 Mrtfa Neat1 Gja1
